microRNA set: histone H3K36 demethylase activity (GO:0051864)
Species: Mus musculus
Database: miEAA, GO Annotations indirect mature

microRNAs (43):
mmu-miR-106a-5p mmu-miR-106b-5p mmu-miR-129-5p mmu-miR-130a-3p mmu-miR-130b-3p mmu-miR-136-5p mmu-miR-155-5p mmu-miR-17-5p mmu-miR-19a-3p mmu-miR-19b-3p mmu-miR-1b-5p mmu-miR-20a-5p mmu-miR-20b-5p mmu-miR-24-3p mmu-miR-291b-3p mmu-miR-297b-3p mmu-miR-301a-3p mmu-miR-301b-3p mmu-miR-3097-5p mmu-miR-3110-5p mmu-miR-329-3p mmu-miR-342-3p mmu-miR-362-3p mmu-miR-425-5p mmu-miR-466a-3p
mmu-miR-466b-3p mmu-miR-466c-3p mmu-miR-466d-3p mmu-miR-466e-3p mmu-miR-466f-3p mmu-miR-466i-3p mmu-miR-466m-3p mmu-miR-466n-3p mmu-miR-466o-3p mmu-miR-466p-3p mmu-miR-467f mmu-miR-467g mmu-miR-5125 mmu-miR-669f-3p mmu-miR-669m-3p mmu-miR-721 mmu-miR-7b-5p mmu-miR-93-5p
